Organism: Mus musculus
Source: Enrichr library MGI Mammalian Phenotype 2017
Set type: genes associated with a phenotype

Genes (56):
B3gnt5, Bcl2l11, Btk, C1qtnf3, CCL13, Ccr2, Cd22, Chrna4, Chrnb2, Cxcr4, Cyp19a1, Def6, Efs, Fasl, Fas, Fcgr2b, Flg, Foxp3, Gnai2, Grk6, Hr, Hrh1, Igh-8, Igh-J, Igha,
Il2, Il2ra, Il4, Il4ra, Il6st, Itgb2, Itgb3, Lama2, Lcp2, Lgals3, Ly86, Lyn, Man2a1, Nfe2l2, Nfkbia, Pik3c2a, Polb, Pparg, Ptpn6, Rasgrp1, Rassf5, Scarf1, Selp, Slitrk4, Spta1,
Stat1, Stat6, Tbc1d10c, Tlr8, Tnfsf13, Tnip1

Gene set: MP:0002493 increased IgG level
